# resistance to chemicals: increased (CTBT)

Organism: Saccharomyces cerevisiae S288C
Source: Saccharomyces Genome Database phenotype annotations

Genes whose perturbation gives this phenotype (3):
- STB3 (Stb3p): overexpression, classical genetics PMID:22909133
- YAP1 (DNA-binding transcription factor YAP1): overexpression, classical genetics PMID:22909133
- PDE2 (3',5'-cyclic-nucleotide phosphodiesterase PDE2): overexpression, classical genetics PMID:22909133

Parent terms: is a resistance to chemicals: increased
